complex cortical dysplasia with other brain malformations 10
Homo sapiens, Rat Genome Database disease ontology annotations

A complex cortical dysplasia with other brain malformations characterized by severely impaired global development associated with abnormalities on brain imaging, including lissencephaly, cortical dysplasia, subcortical heterotopia, and paucity of white matter that has material basis in homozygous or compound heterozygous mutation in the APC2 gene on chromosome 19p13.

Identifier: DOID:0061143
Synonyms: CDCBM10
Parent terms: is a autosomal recessive disease; is a complex cortical dysplasia with other brain malformations
Evidence codes: IAGP association of genotype and phenotype

Genes annotated directly (1):
- APC2 (APC regulator of Wnt signaling pathway 2): IAGP from ClinVar; IAGP from OMIM; IAGP from ClinVar PMID:25189415; 2 more
